Organism: Mus musculus (genes given as human orthologs)
Source: Harmonizome dataset MPO Gene-Phenotype Associations
Set type: phenotype
Association: gene-phenotype associations from phenotyping studies of knockout mice
Measurement: association by various assays depending on phenotype

Genes (229):
MADD, LAMA2, UBE3A, GRM1, CACNA2D2, SLC12A5, GABRB3, FMR1, GLRA2, KCNAB2, KCNJ16, BDNF, HCN3, MTMR2, GNAQ, GRIN3A, ARC, KCNN2, MYO6, GLRA1, CACNA1G, CREB1, GRIK2, CLOCK, GAD1,
S1PR2, TRPC1, SSTR2, AP3D1, TRPC2, MCHR1, KCNN3, IL1R1, NF2, SH3TC2, PER3, TNR, STOML3, ANK3, CHD7, MPZ, PLP1, CNTNAP1, GRIA2, KCNA1, SLC5A3, PKD2L1, GBX1, CNTNAP2, KCNK9,
KCNMB4, TECTB, NEUROD1, CACNA1A, CACNG2, SLC6A4, GCLM, RGS14, TACR1, GABBR1, EMX2, SCN2B, GRIK1, EPM2A, IL6ST, DRD2, CCR10, SCN8A, LEPR, SCN1A, SCN2A, SCN11A, SLC2A3, SLC6A3, LRRK2,
GJB1, GIT1, EBF2, GJD2, MIR96, ADORA1, MAOA, PINK1, PRKN, TRPV1, KCNMA1, TRPC3, ASIC3, SCN1B, KCNQ2, GABRR1, PARP10, DPP6, GPHN, NDRG1, KCNAB1, GABRG2, SCN10A, LPIN1, SOX2,
DYNC1LI1, KCNK3, PCMT1, NRG1, GARS1, NFKB1, UGT8, HCN2, NEFM, PER1, ARX, MYO7A, KCNQ5, PLCL1, SLC32A1, PAX8, CACNA1B, CNGB1, KCNJ10, PRX, KCNK18, RGS2, KCNA5, HCN4, ELAVL3,
CHRNB2, GRM5, FIG4, GABRD, GABBR2, SLC17A8, ATP1A2, ASIC2, NUP155, PHYH, CANX, NALCN, DRD4, CALB1, RYR2, NRCAM, HCN1, CHRNA9, ABCD2, GSN, PLEC, HMOX2, SST, STMN1, CSTB,
CDKL5, MAP1B, FZD2, ERBIN, FOXO6, SHC1, SBF2, LGI1, ADCY8, KCNA2, SSTR1, GRXCR1, ESPN, PARK7, ATP2B2, NDN, P2RX3, SLC6A9, FGD4, THRB, ABCD1, OTOA, RUNX3, MRGPRD, BSN,
EGR2, CACNB4, CHRM3, CDH23, PMP22, KCNQ3, SLC1A6, ETV1, SLC17A7, FGFR1, CALB2, NKX6-2, MECP2, KCNH3, ALDH5A1, GRID2, EPS8L2, TPH2, ALS2, TECTA, HCRT, EPB41L3, AP3M2, HTRA2, NFASC,
GNPAT, ENTPD2, CD86, CHRNA4, RAI1, OTOS, HSPG2, LEP, PARL, TFAP2A, LRSAM1, PDC, KALRN, SLC26A5, SPTBN2, NOS1, KCNJ11, NOS2, NPAS2, GRIA4, DAGLA, KCNC2, OPRM1, KIT, CHN1,
GRIN1, CLCN2, CHRNA3, CHRM1

Gene set: abnormal nervous system electrophysiology
An abnormality of the function of the electrical signals with which nerve cells communicate with each other or with muscles as measured by electrophysiological investigations. (Human Phenotype Ontology, HP_0001311)
Link: http://www.informatics.jax.org/searches/Phat.cgi?id=MP:0002272
